Gene-disease associations from all sources, text mining included, DisGeNET
Organism: Homo sapiens

Cervico-Brachial Neuralgia: SEPTIN9
Cervicogenic Headache: CDA, NPPA, SOST
Cervicomedullary schisis: GDF6
Cervix adenomatous polyp: CDKN2A
Chagas' disease without mention of organ involvement: IFNG, CCL2, CCL3, CCL5, VIM
Chalasia of lower esophageal sphincter: CCK
Chancroids: HSPD1, CCR4, IL10
Change in stool consistency: FYN, SYNM
Change in voice (finding): DNASE1
Chapping of lips: KRT6A
Charcot Gait: L1CAM, SOD1, MSL3, TTC19
Charcot-Marie-Tooth Disease, Autosomal Dominant, Type 2k: GDAP1
Charcot-Marie-Tooth Disease, Axonal, Type 2a1: KIF1B
Charcot-Marie-Tooth Disease, Axonal, Type 2n: AARS1, GJB1, PMP22
Charcot-Marie-Tooth Disease, Demyelinating, Type 1e: PMP22
Charcot-Marie-Tooth Disease, Dominant Intermediate A: MAD2L1BP, KIF1B
Charcot-Marie-Tooth Disease, Dominant Intermediate C: YARS1, DNM2
Charcot-Marie-Tooth Disease, Dominant Intermediate D: MPZ
Charcot-Marie-Tooth Disease, Recessive Intermediate A: GDAP1
Charcot-Marie-Tooth Neuropathy, Type 4B2, with Early-Onset Glaucoma: SBF2
Charcot-Marie-Tooth disease and deafness: PMP22
Charcot-Marie-Tooth disease type 2B5: NEFL
Charcot-Marie-Tooth disease type 4B3: SBF1
Charcot-Marie-Tooth disease, Type 1D (disorder): EGR2
Charcot-Marie-Tooth disease, Type 1E: PMP22
Charcot-Marie-Tooth disease, Type 2B1: LMNA, NEFL, MED25
Charcot-Marie-Tooth disease, Type 2B2: MED25, MAD2L1BP, PNKP, KIF1B, PRX
Charcot-Marie-Tooth disease, Type 2C: TRPV4
Charcot-Marie-Tooth disease, Type 2D: GARS1, GART, NRP1, HDAC6, TUBA1B
Charcot-Marie-Tooth disease, Type 2I: MPZ, MAD2L1BP, KIF1B, HSPB8
Charcot-Marie-Tooth disease, Type 2J: MPZ
Charcot-Marie-Tooth disease, Type 4A, axonal form: GDAP1, LRSAM1
Charcot-Marie-Tooth disease, Type 4B1: MTMR2, MTM1, SBF2, SCN2B, MTMR1
Charcot-Marie-Tooth disease, Type 4B2: SBF2, MTM1, MTMR2
Charcot-Marie-Tooth disease, Type 4B2, with early-onset glaucoma: SBF2
Charcot-Marie-Tooth disease, Type 4E: EGR2
Charcot-Marie-Tooth disease, axonal, Type 2G: LRSAM1
Charcot-Marie-Tooth disease, demyelinating, Type 1F: NEFL
Chemical Gastritis: TP53
Chemical cystitis: NGF
